CDK7-CCNH-MNAT1
Homo sapiens, PTMsigDB

Category: kinase substrate sites from in vitro kinase-to-phosphosite screens

Substrates and sites (28):
- ABRAXAS2 (abraxas 2, BRISC complex subunit): S280
- CCNH (cyclin H): S322; T315
- CDK7 (cyclin dependent kinase 7): S164; T170
- CKB (creatine kinase B): T35
- DARS1 (aspartyl-tRNA synthetase 1): S249
- DCTPP1 (dCTP pyrophosphatase 1): S85
- ESYT1 (extended synaptotagmin 1): S1034
- HNRNPK (heterogeneous nuclear ribonucleoprotein K): S260
- KLC4 (kinesin light chain 4): S383
- LARP1 (La ribonucleoprotein 1, translational regulator): T692
- LMNA (lamin A/C): T19
- LMNB1 (lamin B1): S23
- MNAT1 (MNAT1 component of CDK activating kinase): S279
- NAP1L4 (nucleosome assembly protein 1 like 4): S12
- NQO1 (NAD(P)H quinone dehydrogenase 1): S82
- NUDT9 (nudix hydrolase 9): S71
- POLR2A (RNA polymerase II subunit A): S1920; S1899; S1878; T1885
- PTGES3 (prostaglandin E synthase 3): S113
- Q9H3K6: T76
- RPLP0 (ribosomal protein lateral stalk subunit P0): S242
- RPS3 (ribosomal protein S3): T221
- SQSTM1 (sequestosome 1): S272
- SUGT1 (SGT1 assembly cochaperone of MIS12 kinetochore complex): S249
- TJP1 (tight junction protein 1): S912
- TXLNG (taxilin gamma): S97
- UBR4 (ubiquitin protein ligase E3 component n-recognin 4): S181
- WBP11 (WW domain binding protein 11): S237
- WNK1 (WNK lysine deficient protein kinase 1): S1014
